Organism: Homo sapiens
Source: miEAA, HMDD precursor

microRNAs (348):
hsa-let-7a-1, hsa-let-7a-2, hsa-let-7a-3, hsa-let-7a-5p, hsa-let-7b, hsa-let-7c, hsa-let-7d, hsa-let-7e, hsa-let-7f-1, hsa-let-7f-2, hsa-let-7f-5p, hsa-let-7g, hsa-let-7i, hsa-mir-1-1, hsa-mir-1-2, hsa-mir-100, hsa-mir-101-1, hsa-mir-101-2, hsa-mir-103a-1, hsa-mir-103a-2, hsa-mir-103b-1, hsa-mir-103b-2, hsa-mir-106a, hsa-mir-106b, hsa-mir-107,
hsa-mir-10a, hsa-mir-10b, hsa-mir-1207, hsa-mir-122, hsa-mir-1225, hsa-mir-1228, hsa-mir-124-1, hsa-mir-124-2, hsa-mir-124-3, hsa-mir-1245a, hsa-mir-1245b, hsa-mir-1246, hsa-mir-1248, hsa-mir-1258, hsa-mir-125a, hsa-mir-125b-1, hsa-mir-125b-2, hsa-mir-126, hsa-mir-1266, hsa-mir-127, hsa-mir-1275, hsa-mir-128-1, hsa-mir-128-2, hsa-mir-129-1, hsa-mir-129-2,
hsa-mir-1290, hsa-mir-1307, hsa-mir-130a, hsa-mir-130b, hsa-mir-132, hsa-mir-1323, hsa-mir-133a-1, hsa-mir-133a-2, hsa-mir-133b, hsa-mir-134, hsa-mir-135a-1, hsa-mir-135a-2, hsa-mir-135b, hsa-mir-137, hsa-mir-139, hsa-mir-140, hsa-mir-141, hsa-mir-142, hsa-mir-143, hsa-mir-144, hsa-mir-145, hsa-mir-1469, hsa-mir-146a, hsa-mir-146b, hsa-mir-1471,
hsa-mir-147a, hsa-mir-148a, hsa-mir-148b, hsa-mir-149, hsa-mir-150, hsa-mir-151a, hsa-mir-151b, hsa-mir-152, hsa-mir-153-2, hsa-mir-155, hsa-mir-15a, hsa-mir-15b, hsa-mir-16-1, hsa-mir-16-2, hsa-mir-17, hsa-mir-181a-2, hsa-mir-181b-1, hsa-mir-181b-2, hsa-mir-181c, hsa-mir-182, hsa-mir-183, hsa-mir-184, hsa-mir-185, hsa-mir-187, hsa-mir-18a,
hsa-mir-18b, hsa-mir-190a, hsa-mir-190b, hsa-mir-191, hsa-mir-1915, hsa-mir-192, hsa-mir-193a, hsa-mir-193b, hsa-mir-194-1, hsa-mir-194-2, hsa-mir-195, hsa-mir-196a-1, hsa-mir-196a-2, hsa-mir-196b, hsa-mir-197, hsa-mir-198, hsa-mir-199a-1, hsa-mir-199a-2, hsa-mir-199b, hsa-mir-19a, hsa-mir-19b-1, hsa-mir-200a, hsa-mir-200b, hsa-mir-200c, hsa-mir-202,
hsa-mir-203a, hsa-mir-204, hsa-mir-205, hsa-mir-206, hsa-mir-208a, hsa-mir-20a, hsa-mir-20b, hsa-mir-21, hsa-mir-210, hsa-mir-212, hsa-mir-214, hsa-mir-215, hsa-mir-216b, hsa-mir-218-1, hsa-mir-218-2, hsa-mir-219a-1, hsa-mir-22, hsa-mir-221, hsa-mir-222, hsa-mir-223, hsa-mir-224, hsa-mir-2355, hsa-mir-23a, hsa-mir-23b, hsa-mir-24-1,
hsa-mir-24-2, hsa-mir-25, hsa-mir-26a-1, hsa-mir-26a-2, hsa-mir-26b, hsa-mir-27a, hsa-mir-27b, hsa-mir-296, hsa-mir-298, hsa-mir-299, hsa-mir-29a, hsa-mir-29b-1, hsa-mir-29b-2, hsa-mir-29c, hsa-mir-301a, hsa-mir-301b, hsa-mir-302a, hsa-mir-302b, hsa-mir-302c, hsa-mir-302d, hsa-mir-302f, hsa-mir-30a, hsa-mir-30b, hsa-mir-30c-1, hsa-mir-30c-2,
hsa-mir-30d, hsa-mir-30e, hsa-mir-31, hsa-mir-3130-1, hsa-mir-3130-2, hsa-mir-3186, hsa-mir-3196, hsa-mir-32, hsa-mir-3200, hsa-mir-320a, hsa-mir-320b-1, hsa-mir-320b-2, hsa-mir-320c-1, hsa-mir-320c-2, hsa-mir-320d-1, hsa-mir-320d-2, hsa-mir-320e, hsa-mir-324, hsa-mir-326, hsa-mir-328, hsa-mir-331, hsa-mir-335, hsa-mir-338, hsa-mir-339, hsa-mir-33a,
hsa-mir-33b, hsa-mir-340, hsa-mir-342, hsa-mir-345, hsa-mir-34a, hsa-mir-34b, hsa-mir-34c, hsa-mir-363, hsa-mir-3646, hsa-mir-3648-1, hsa-mir-365a, hsa-mir-365b, hsa-mir-367, hsa-mir-370, hsa-mir-372, hsa-mir-373, hsa-mir-374a, hsa-mir-374b, hsa-mir-375, hsa-mir-376a-1, hsa-mir-376c, hsa-mir-377, hsa-mir-378a, hsa-mir-379, hsa-mir-381,
hsa-mir-383, hsa-mir-3923, hsa-mir-409, hsa-mir-410, hsa-mir-411, hsa-mir-421, hsa-mir-423, hsa-mir-424, hsa-mir-425, hsa-mir-4257, hsa-mir-429, hsa-mir-4306, hsa-mir-448, hsa-mir-449a, hsa-mir-450a-1, hsa-mir-450a-2, hsa-mir-450b, hsa-mir-451a, hsa-mir-452, hsa-mir-4521, hsa-mir-4634, hsa-mir-4728, hsa-mir-484, hsa-mir-485, hsa-mir-486-1,
hsa-mir-488, hsa-mir-489, hsa-mir-491, hsa-mir-492, hsa-mir-493, hsa-mir-494, hsa-mir-495, hsa-mir-496, hsa-mir-497, hsa-mir-499a, hsa-mir-502, hsa-mir-503, hsa-mir-505, hsa-mir-506, hsa-mir-509-1, hsa-mir-510, hsa-mir-513a-1, hsa-mir-513a-2, hsa-mir-515-1, hsa-mir-515-2, hsa-mir-516a-1, hsa-mir-516a-2, hsa-mir-516b-1, hsa-mir-516b-2, hsa-mir-519c,
hsa-mir-519d, hsa-mir-519e, hsa-mir-520a, hsa-mir-520b, hsa-mir-520c, hsa-mir-520d, hsa-mir-520g, hsa-mir-520h, hsa-mir-526a-1, hsa-mir-526a-2, hsa-mir-526b, hsa-mir-542, hsa-mir-548c, hsa-mir-548t, hsa-mir-562, hsa-mir-564, hsa-mir-567, hsa-mir-568, hsa-mir-570, hsa-mir-573, hsa-mir-574, hsa-mir-575, hsa-mir-576, hsa-mir-578, hsa-mir-584,
hsa-mir-590, hsa-mir-592, hsa-mir-603, hsa-mir-605, hsa-mir-608, hsa-mir-613, hsa-mir-618, hsa-mir-621, hsa-mir-625, hsa-mir-629, hsa-mir-630, hsa-mir-632, hsa-mir-638, hsa-mir-652, hsa-mir-660, hsa-mir-661, hsa-mir-663a, hsa-mir-668, hsa-mir-675, hsa-mir-6826, hsa-mir-6861, hsa-mir-6875, hsa-mir-7-1, hsa-mir-7-2, hsa-mir-7-3,
hsa-mir-708, hsa-mir-718, hsa-mir-760, hsa-mir-762, hsa-mir-765, hsa-mir-802, hsa-mir-873, hsa-mir-874, hsa-mir-888, hsa-mir-892a, hsa-mir-892b, hsa-mir-9-1, hsa-mir-9-2, hsa-mir-9-3, hsa-mir-922, hsa-mir-92a-1, hsa-mir-92a-2, hsa-mir-92b, hsa-mir-93, hsa-mir-940, hsa-mir-96, hsa-mir-98, hsa-mir-99a

microRNA set: Breast Neoplasms
